Organism: Rattus norvegicus
Source: Rat Genome Database disease ontology annotations
Evidence codes: ISO sequence orthology

Genes annotated directly (1):
- Wdr11 (WD repeat domain 11): ISO from OMIM; ISO from ClinVar PMID:25741868

Disease: autosomal recessive intellectual developmental disorder 78
An autosomal recessive intellectual developmental disorder that is characterized by impaired intellectual development that is usually mild, but shows variable severity and that has material basis in homozygous or compound heterozygous mutation in the WDR11 gene on chromosome 10q26.12.
Identifier: DOID:0061353
Synonyms: MRT78
Parent terms: is a autosomal recessive intellectual developmental disorder
